dextrin catabolic process
Macaca mulatta, Gene Ontology annotations

The chemical reactions and pathways resulting in the breakdown of dextrin.

Identifier: GO:1901027
Synonyms: dextrin breakdown; dextrin catabolism; dextrin degradation
Parent terms: is a glucan catabolic process
Aspect: biological process
Evidence codes: IEA electronic annotation

Genes annotated directly (1):
- MGAM (maltase-glucoamylase): involved in, IEA
